# RITONAVIR

Organism: Homo sapiens
Source: Enrichr library DGIdb Drug Targets 2024
Set type: protein targets of a drug or compound
Resource: https://dgidb.org/

Genes (20):
APOC3 NPSR1 CYP2E1 CYP3A4 TLR4 CYP2D6 ABCC1 VDR CYP3A43 APOE ABCB1 CXCL10 UGT1A3 CYP3A7 ERVW-4 KAT2A APOC1 TOMM40 CYP3A5 ABCC2
